# SEC24A

Organism: Homo sapiens
Source: Harmonizome dataset Pathway Commons Protein-Protein Interactions
Set type: interacting protein
Association: protein-protein associations from low-throughput or high-throughput protein-protein interaction data
Measurement: association by data aggregation

SEC24 family member A. The protein encoded by this gene belongs to a family of proteins that are homologous to yeast Sec24. This protein is a component of coat protein II (COPII)-coated vesicles that mediate protein transport from the endoplasmic reticulum. COPII acts in the cytoplasm to promote the transport of secretory, plasma membrane, and vacuolar proteins from the endoplasmic reticulum to the golgi complex. Alternatively spliced transcript variants encoding different isoforms have been found for this gene. [provided by RefSeq, Nov 2011] (NCBI Entrez Gene Database, 10802)

Genes (604):
PPP1CC ATP5F1B EEF2 AHCYL1 GRSF1 GFAP KRT9 RPL10 HSPA9 SNRPB RANBP6 PSMA6 TIA1 DSG1 RPS23 SRSF7 DDOST TUBB ANXA7 TUFM RAB33B IPO5 NEDD4 RPLP0 PRDX6
SAMHD1 SYNCRIP POF1B IGF2BP2 DDX21 DDX3X THOC6 NACA DLD TUBB2A CFL1 WDR77 PKP1 ANXA2 CCT4 PPP2R1A DNAJA1 KRT2 PRDX3 PSMB2 RPL22 HSPE1 DAP3 YBX1 EIF5A
ECH1 KIF1B PRH2 HSPA5 CTPS1 PABPC1 RAB7A PSMB5 RPL5 H2BC13 PFN1 KRT82 ZNRD2 KBTBD6 RPS10 ATG4B KRT16 PDHB EIF6 CCT8 ARF1 ZC3H4 LSM2 MOV10 HNRNPR
HACD3 KRT10 IGHG2 DSTN GART DDX17 HSPA1B CALR PRDX2 ACOX1 HNRNPH1 HADHB HNRNPA3 CCT2 PHB1 HNRNPL EIF5A2 JMJD6 IGKV1-5 PSMC3 BCKDHA HSPA4 RPL7A CAD PCBD1
PPP2CA PRPF39 SUMO2 TGM1 NUBP2 ALYREF SNRPA VIM HNRNPH3 S100A16 RBM34 TENM3 RPL30 F7 GLA RPL10A RBBP4 TTC9C MCM3 RPL28 RBBP6 ZC3HAV1L RPL31 DSC2 HSDL2
TSR1 RPL12 RPS25 GAPDH EIF4A1 SPTAN1 COA6 STBD1 NXF1 PHGDH NIP7 NIF3L1 CDK4 H1-0 C18orf32 CCT3 DDX5 ILF3 RPLP2 RPL15 LGALS7B HSPA7 RCN2 RBMXL2 GABARAPL1
CAT NUP88 SERPINB4 HADHA ATG3 SUPT16H CLTC TF NUDT21 NUP210 QPCT RPL24 SEC24C GSTP1 RO60 SFPQ PTBP1 ALDOC SRSF10 ALB ATP5MG SNRPE HNRNPA0 PSMB1 H1-2
CLNS1A RPN1 PRPF19 RPS8 MATR3 RPS18 YAE1 IGF2BP1 VPS26A CANX DHX15 CDC5L G3BP1 RPS15A HNRNPF KRT76 ENO2 PRKDC FTSJ3 PUF60 STAT6 SDHB TRIM21 SERBP1 SRSF3
EPDR1 MPP2 ARFIP1 CBFA2T3 SNRPD2 POFUT2 TBC1D15 SFN KRT6B RRP1 XRN2 ACTA2 TXN DLAT CYP4Z2P SNRNP70 WDR11 RAB1A CNN3 TSNAX DDX1 PSMC4 DHX57 SEPHS2 IGBP1
LYAR IARS1 MYBBP1A PGK1 NUDT1 NUDT16L1 EEF1A2 HAT1 ACTB LDHA H4C6 ANXA4 TACC3 RAB3GAP2 TUBB1 GPC4 SEC23B KRT3 RPS13 TOP1 YBX3 RPL11 RPS7 SLK RBM14
RPL10L PWP1 AHCY CLIC1 EEF1A1 ALDH2 RFC5 MCM5 NIPSNAP2 ENO1 FAM91A1 DSP TBC1D2B EEF1B2 MIF DNAJB1 TEFM CTSD H2BC21 KRT4 RPS16 TUBA1C C8orf33 CBS PCBP1
RPL3 TAF15 ILF2 NME1 HNRNPM RPS4X MYL6 SRP14 XRCC5 DAZAP1 STMN2 TUBB4B S100A11 ARK2N PCBP2 AGL YWHAZ RPS24 GYS1 PKM ARG1 GMPPA TRIP13 DHX9 HSPA1L
RPL7L1 HPRT1 RUVBL2 SMARCB1 KRT5 HNRNPC DOK1 AGO1 GAR1 PSME3 CSTB HSD17B10 DGAT2L7P AHNAK RPL36 RPS20 H2AZ2 U2AF1 SNRNP200 PABPC4 TUBA4A CPSF1 RPS3 EZR PRDX5
TEX10 HNRNPA1 ALDH3A2 PRPF38B TUBB6 EXOSC10 KRT1 PABPN1 SF3B1 CHD4 SERPINB3 KEAP1 EXOSC9 ATP5F1C RAB39A PLS3 FBL NEK9 GABARAPL2 RBM39 UBE2C ANXA1 PLOD3 SLC25A3 C1QBP
SRRM2 MTREX EXOSC2 SDHA ACADM BUB3 PGAM2 KRT24 POLR1A TIAL1 RPS9 HNRNPA2B1 SHTN1 PSMD1 FAU ALDH9A1 DNAJC10 SEC23A KRT75 LMNA ACTN1 HSD17B4 GYG1 RPS14 PCMT1
RPS17 HNRNPU DDX27 RAB9A SSBP1 RPF2 KRT13 IMPDH2 DDX24 HNRNPDL H2AC4 USP34 RNMT RPL8 HNRNPUL1 SSR4 U2AF2 EPPK1 TIMM50 PPA1 HSP90B1 NBR1 RPL13A RPL19 TPI1
DKC1 PDXK PPIA RPL4 EWSR1 BRIX1 GSN YWHAB RPS2 CBR3 MTHFD1 KRT77 NKRF NOP2 PDIA6 GRWD1 GNL3 SRSF5 KCNH2 ATP5PO EXOSC1 LGMN TRA2A MDH2 RCBTB1
CARM1 ACACA VDAC2 SPTBN1 CLTCL1 HLA-B RPTN SRSF1 ANK2 NAP1L1 TLE3 KHSRP SNRPD1 GABARAP PFN2 HP1BP3 CYP2C8 S100A9 UBA52 GTF2I SF3B3 CTSA PRKCI RPL23 DNAAF4
CALML5 RPL27 HSPA6 KARS1 RPL37A RCC2 UNK PRDX4 HNRNPAB CUL3 PPP2R2B PRMT1 RPL18A RPS5 KRT71 DCD GPC6 FUS TTC1 DHX30 WBP2 DUT PDIA3 EFTUD2 PSMD2
TSR2 APOBEC3B ZNF510 HNRNPH2 SLC25A6 IGHM RRS1 CPSF6 PRDX1 H1-10 PRPH YWHAQ SSB BAG4 AMPD1 POLR2A TMED10 RPL18 STUB1 ATP5F1A TNRC6B PRKAG1 FLNB CIRBP SERPINB2
U2SURP PLRG1 MYH9 NIPSNAP1 ELAVL1 VTN HSP90AB1 UNC80 S100A8 NPM1 SNRPG ACTBL2 RPL14 SEC24B WDFY3 SNRPD3 AIFM1 IGF2BP3 RBM28 THADA RPL6 ATG7 HNRNPK FLG2 MAN2B1
LARP1 DNM1L RPS19 PLEC PAICS SEC24D NUP214 RDX JUP KRT14 PRRC2C TAGLN2 CKB SERPINB13 RAB15 PIP FLNA EEF1G KYAT3 KRT6A PRKAA1 RPL23A HNRNPD UBC SNRPC
VCL EXOSC4 LGALS3BP TCP1 PRMT5 TFG LLGL1 RPS6 HSPH1 HSPB1 HSPA8 COXFA4 AGO2 PRPF6 ATP1A2 FLCN TMEM160 HSPD1 XRCC6 S100A6 YTHDF2 CAPZB UBE2B LETM2 NUCLEOLIN
SLC25A5 RPL13 BCAS2 YTHDC2 RPLP1 WDR45B KRT17 NSMAF SQSTM1 RPL26L1 RPL21 SRRT MSH6 HSP90AA2P RTCB ZFTRAF1 HSP90AA1 TRAP1 CRKL FASN YWHAE PRKCZ NCOA7 FNIP1 TMED2
RSL1D1 PLOD1 KRT6C DDB1

Link: http://www.ncbi.nlm.nih.gov/gene/10802
